# methylmalonic acidemia cblB type

Organism: Homo sapiens
Source: Rat Genome Database disease ontology annotations
Evidence codes: EXP inferred from experiment; IAGP association of genotype and phenotype

A methylmalonic acidemia characterized by autosomal recessive inheritance, defects in the synthesis of AdoCbl, vitamin B12 therapy responsiveness and that has material basis in homozygous or compound heterozygous mutation in the MMAB gene on chromosome 12q24.

Genes annotated directly (2):
- MMAB (metabolism of cobalamin associated B): EXP from CTD; IAGP from ClinVar; IAGP from OMIM; 14 more
- MVK (mevalonate kinase): IAGP from ClinVar PMID:23707710

Identifier: DOID:0060743
Synonyms: cblB methylmalonic acidemia; cobalamin B disease; MACB; methylmalonic aciduria cblB type; methylmalonic aciduria, vitamin B12-responsive, due to defect in synthesis of adenosylcobalamin--cbl B; methylmalonic aciduria, vitamin B12-responsive, due to defect in synthesis of adenosylcobalamin, cblB complementation type
Parent terms: is a methylmalonic acidemia
